Organism: Mus musculus
Source: Gene Ontology annotations
Aspect: cellular component
Evidence codes: IEA electronic annotation; TAS traceable author statement

Genes annotated directly (3):
- Lama5 (laminin, alpha 5): part of, TAS PMID:21421915; IEA
- Lamb2 (laminin, beta 2): part of, TAS PMID:21421915; IEA
- Lamc1 (laminin, gamma 1): part of, TAS PMID:21421915; IEA

GO term: laminin-521 trimer
A laminin complex composed of alpha5, beta2 and gamma1 polypeptide chains.
Identifier: GO:0043260
Synonyms: laminin-11 complex; laminin-521 complex
Parent terms: is a laminin trimer
